p53 pathway
Mus musculus, PANTHER Pathway, Enrichment Map gene sets

Identifier: P00059
Note: members projected from human orthologs

Genes (36):
Mdm4, Traf2, Pdpk1, Wrn, Chek2, Pten, Cdk1, Pik3ca, Akt2, Trp73, Mdm2, Trp53, Tpte, Kat2b, Sfn, Cdkn1a, Cdc25c, Trp63, Ccne1, Akt3, Cdk2, Gadd45b, Cdkn2a, Ep300, Pml,
Sirt1, Mta2, Gtse1, Akt1, Sumo3, Hdac1, Crebbp, Gadd45a, Atm, Sin3a, Gadd45g
